platelet activating factor metabolic process
Mus musculus, Gene Ontology annotations

The chemical reactions and pathways involving platelet activating factor, 1-O-alkyl-2-acetyl-sn-glycerol 3-phosphocholine, where alkyl = hexadecyl or octadecyl. Platelet activating factor is an inflammatory mediator released from a variety of cells in response to various stimuli.

Identifier: GO:0046469
Synonyms: PAF metabolic process; PAF metabolism; platelet activating factor metabolism
Parent terms: is a glycerophospholipid metabolic process; is a ether lipid metabolic process
Child terms with annotated genes: platelet activating factor biosynthetic process (5); platelet activating factor catabolic process (2)
Aspect: biological process
Evidence codes: IEA electronic annotation; ISO sequence orthology; ISS sequence or structural similarity

Genes annotated directly (2):
- Pla2g6 (phospholipase A2, group VI): involved in, ISS
- Pla2g7 (phospholipase A2, group VII (platelet-activating factor acetylhydrolase, plasma)): involved in, ISS; IEA; ISO

Further genes annotated to more specific terms (6):
- Chpt1 (choline phosphotransferase 1)
- Lpcat2 (lysophosphatidylcholine acyltransferase 2)
- Pla2g10 (phospholipase A2, group X)
- Pla2g4a (phospholipase A2, group IVA (cytosolic, calcium-dependent))
- Pla2g4c (phospholipase A2, group IVC (cytosolic, calcium-independent))
- Pla2g5 (phospholipase A2, group V)
